protein binding (part 28 of 61)
Homo sapiens, Gene Ontology annotations

Binding to a protein.

Identifier: GO:0005515
Synonyms: protein amino acid binding
Parent terms: is a binding
Child terms with annotated genes: SNARE binding (98); opsonin binding (21); complement binding (25); farnesylated protein binding (1); G-protein alpha-subunit binding (31); fibronectin binding (29); p53 binding (71); opsin binding (5); dystroglycan binding (12); signaling receptor binding (1356); calmodulin binding (123); lamin binding (17); profilin binding (12); beta-catenin binding (105); cytoskeletal protein binding (962); transcription factor binding (592); Wnt-protein binding (31); growth factor binding (128); enzyme binding (2112); protein domain specific binding (603); cytokine binding (142); clathrin binding (47); cyclin binding (32); hemoglobin binding (9); GTP-dependent protein binding (24); beta-2-microglobulin binding (11); kininogen binding (2); heat shock protein binding (133); translation initiation factor binding (33); G-protein beta-subunit binding (24); G-protein gamma-subunit binding (2); haptoglobin binding (2); ubiquitin-like protein binding (112); copper-dependent protein binding (2); GTPase activating protein binding (12); apolipoprotein binding (18); very-low-density lipoprotein particle binding (5); inhibin binding (4); nodal binding (6); co-receptor binding (13); histone binding (172); identical protein binding (2226); X11-like protein binding (1); ATP-dependent protein binding (7); SMC family protein binding (1); laminin binding (25); proteoglycan binding (40); angiostatin binding (4); phosphatidylinositol 3-kinase binding (27); insulin binding (5); insulin receptor substrate binding (13); transmembrane transporter binding (148); S100 protein binding (14); alpha-catenin binding (11); gamma-catenin binding (12); dynein light chain binding (9); dynein heavy chain binding (14); dynein intermediate chain binding (37); TRAIL binding (5); SMAD binding (79)
Aspect: molecular function
Further genes annotated only to more specific terms: 1014
Evidence codes: IDA direct assay; IMP mutant phenotype; IPI physical interaction; ISS sequence or structural similarity; TAS traceable author statement

Genes annotated directly, continued:
- BIN1: enables, IPI with BIN2 PMID:10903846; IPI with UniProtKB:P27958-PRO_0000037576 PMID:12604805; IPI with UniProtKB:P27958-PRO_0000037576 (occurs in host intracellular membrane-bounded organelle) PMID:12604805; IPI with SNX4 PMID:12668730; 25 more
- IL38: enables, IPI with IMPDH2 PMID:32296183
- SORBS1 (sorbin and SH3 domain containing 1): enables, IPI with ATXN7 PMID:11371513; IPI with ABL1 PMID:11374898; IPI with INSR PMID:11374898; IPI with UniProtKB:Q9PVZ4 PMID:11374898; 7 more
- PENK: enables, IPI with OPRM1 PMID:23597562
- FBXL12: enables, IPI with CDKN1C PMID:18660753; IPI with SKP1 PMID:18660753; IPI with RNF32 PMID:21163940; IPI with DOCK8 PMID:25416956; 6 more
- AMDHD1: enables, IPI with KLHL23 PMID:28514442; IPI with KLHL23 PMID:33961781
- SMARCC1: enables, IPI with SMARCA4 PMID:10078207; IPI with SIN3A PMID:11238380; IPI with SMARCA4 PMID:12368262; IPI with UniProtKB:P06536 PMID:12917342; 59 more
- HSFY1: enables, IPI with TBX6 PMID:24722188; IPI with UniProtKB:B7ZLP7 PMID:25416956; IPI with SOX15 PMID:25416956; IPI with GCM2 PMID:25416956; 27 more
- HTR4: enables, IPI with GPR37 (occurs in plasma membrane) PMID:28298427; IPI with GPRIN2 PMID:28298427; IPI with RAMP1 (occurs in plasma membrane) PMID:39083597; IPI with RAMP2 (occurs in plasma membrane) PMID:39083597; 1 more
- KCTD17: enables, IPI with STK16 PMID:16189514; IPI with TINF2 PMID:21044950; IPI with SUV39H2 PMID:23455924; IPI with TCHP PMID:25270598; 43 more
- HTR3E: enables, IPI with HTR3A PMID:17392525
- JAK2 (Janus kinase 2): enables, IPI with DNAJA3 PMID:11679576; IPI with PTPN1 PMID:11694501; IPI with PTPN1 PMID:11970898; IPI with PTPN1 PMID:15821101; 15 more
- HABP4: enables, IPI with UniProtKB:A0A096MJY4 PMID:15862299; IPI with PRMT1 PMID:16169070; IPI with PRMT1 PMID:16879614; IPI with SYNCRIP PMID:19523114; 2 more
- COX8A: enables, IPI with NPM1 PMID:25416956; IPI with MAGEA4 PMID:32296183; IPI with EDDM3B PMID:32296183; IPI with BATF PMID:32296183
- HOXB2: enables, IPI with TNKS2 PMID:12080061; IPI with TNKS2 PMID:22153077; IPI with RUNX1T1 PMID:32296183; IPI with MORN3 PMID:32296183; 7 more
- CCL18: enables, IPI with PITPNM3 (occurs in plasma membrane) PMID:21481794
- TNFRSF6B: enables, IPI with TNFSF14 PMID:10318773; IPI with TNFSF14 PMID:21300286; IPI with TNFSF15 PMID:21300286; IPI with TNFSF14 PMID:25087510; 1 more
- DAPK1: enables, IPI with MAPK3 PMID:15616583; IPI with PDCD6 PMID:16132846; IPI with BECN1 PMID:19180116; IPI with LRRK1 PMID:19712061; 15 more
- C1orf226: enables, IPI with PLK1 PMID:32707033; IPI with PLK1 PMID:33961781
- RAPGEF6: enables, IPI with PTPN13 PMID:12095257; IPI with PTPN13 PMID:14698303; IPI with PTPN13 PMID:17240990; IPI with BAG3 PMID:23434281; 36 more
- RAB21: enables, IPI with ANKRD27 PMID:16525121; IPI with RABGEF1 PMID:17450153; IPI with APPL1 PMID:17581628; IPI with RABGEF1 PMID:28514442; 1 more
- DUSP26: enables, IPI with TP53 PMID:20562916; IPI with CALCOCO2 PMID:25416956; IPI with GOLGA6L9 PMID:32296183; IPI with GRIPAP1 PMID:32296183; 2 more
- MIEN1: enables, IPI with REL PMID:25416956; IPI with HMGB2 PMID:29721183; IPI with HMGB2 PMID:31694235; IPI with ZBTB32 PMID:32296183; 10 more
- DPPA2: enables, IPI with UBE2I PMID:32296183; IPI with GSN PMID:32814053; IPI with FGFR3 PMID:32814053; IPI with GRIN2C PMID:32814053; 2 more
- GNG12: enables, IPI with FHL2 PMID:21988832; IPI with FHL2 PMID:25416956; IPI with FHL2 PMID:31515488; IPI with FHL2 PMID:32296183; 1 more
- CELF6: enables, IPI with CRYBA1 PMID:32296183; IPI with DAZAP2 PMID:32296183
- LIAT1: enables, IPI with ESR1 PMID:32814053; IPI with VWF PMID:32814053; IPI with PRKCB PMID:32814053; IPI with VIM PMID:32814053; 7 more
- MCCC1 (methylcrotonyl-CoA carboxylase subunit 1): enables, IPI with MCCC2 PMID:17360195; IPI with MCCC2 PMID:27499296; IPI with OXCT2 PMID:28514442; IPI with OXCT2 PMID:33961781; 2 more
- THRAP3 (thyroid hormone receptor associated protein 3): enables, IPI with NXF1 PMID:18596238; IPI with SNW1 PMID:18794151; IPI with EIF4A3 PMID:20123736; IPI with NXF1 PMID:20123736; 7 more
- ACCS: enables, IPI with UQCRB PMID:25416956; IPI with CFTR PMID:35156780
- TM9SF4: enables, IPI with ATP6V1H PMID:25659576; IPI with F3 PMID:28514442; IPI with MTOR (occurs in lysosome) PMID:29125601; IPI with F3 PMID:33961781
- SLPI: enables, IPI with GRN PMID:12526812; IPI with PLSCR4 PMID:19333378; IPI with SGTA PMID:25416956; IPI with FAM9B PMID:25416956; 15 more
- EXOC1: enables, IPI with UniProtKB:P28572 PMID:16181645; IPI with GOLGA4 PMID:17043677; IPI with EXOC4 PMID:17043677; IPI with NUF2 PMID:17043677; 27 more
- WFIKKN2: enables, IPI with GDF11 PMID:18596030; IPI with PRTG PMID:32822567; IPI with IGDCC3 PMID:32822567; IPI with IGDCC4 PMID:32822567
- NUDT11: enables, IPI with DDIT4L PMID:32296183
- SLC19A2: enables, IPI with TSPAN1 (occurs in epithelial cell; occurs in intestine) PMID:21836059; IPI with TSPAN1 (occurs in plasma membrane) PMID:21836059; IPI with ENDOD1 PMID:33961781; IPI with ENDOD1 PMID:40355756
- BEX5: enables, IPI with MAGEA8 PMID:25416956; IPI with EMILIN1 PMID:25416956; IPI with MAGEA8 PMID:29892012; IPI with MAGEA8 PMID:31515488; 21 more
- SRP68: enables, IPI with SRP72 PMID:16672232; IPI with SRP19 PMID:24700861; IPI with UniProtKB:P19712-PRO_0000038050 PMID:24965446; IPI with UBQLN2 PMID:32296183; 6 more
- PTPN5: enables, IPI with TERF1 PMID:21044950; IPI with CXCL9 PMID:25416956; IPI with TMEM51 PMID:25416956; IPI with VTI1B PMID:25416956; 7 more
- GORAB: enables, IPI with RCHY1 PMID:15781263; IPI with MDM2 PMID:20598683; IPI with TMEM120B PMID:32296183; IPI with SEC22B PMID:32296183; 44 more
- VPS45: enables, IPI with RBSN PMID:25416956; IPI with RBSN PMID:28514442; IPI with STX16 PMID:32296183; IPI with STX16 PMID:33961781; 5 more
- SLC18A1 (solute carrier family 18 member A1): enables, IPI with TMEM120B PMID:32296183; IPI with TMEM218 PMID:32296183; IPI with SMIM1 PMID:32296183; IPI with C2CD2L PMID:32296183; 54 more
- SOX10: enables, IPI with POU3F2 PMID:11029584; IPI with PAX3 PMID:11029584; IPI with NMI PMID:16214168; IPI with SUMO1 PMID:16494873; 12 more
- NCAPD2: enables, IPI with NCAPG PMID:12138188; IPI with NCAPH PMID:17268547; IPI with NCAPG PMID:17268547; IPI with NCAPG PMID:24981860; 2 more
- STARD7: enables, IPI with HOGA1 PMID:27499296; IPI with PIGM PMID:28514442; IPI with PIGM PMID:33961781
- KCNQ4 (potassium voltage-gated channel subfamily Q member 4): enables, IPI with KCNE4 PMID:19687231; IPI with HSP90AA1, HSP90AB1 PMID:23431407; IPI with HSPA8, DNAJA1, STIP1, STUB1 PMID:23431407
- BHLHE23: enables, IPI with KRT34 PMID:32296183; IPI with CSNK2A2 PMID:33961781; IPI with CSNK2A2 PMID:40205054
- MZT2B: enables, IPI with TUBG1 PMID:20360068; IPI with TUBG1 PMID:28514442; IPI with TUBG1 PMID:29568061; IPI with TUBG1 PMID:33961781
- AQP5-AS1: enables, IPI with AQP2 PMID:32176498; IPI with AQP2 PMID:36117171
- MS4A4A: enables, IPI with CSE1L PMID:30833792; IPI with SERTM1 PMID:32296183; IPI with ATP6V0E1 PMID:32296183; IPI with UPK1B PMID:32296183; 11 more
- CLEC2B (C-type lectin domain family 2 member B): enables, IPI with TOR1A PMID:32814053; IPI with A2M PMID:32814053; IPI with HTT PMID:32814053; IPI with DNM2 PMID:32814053
- JPH4: enables, IPI with UBQLN2 PMID:32296183; IPI with UBQLN1 PMID:32296183
- SPANXA1: enables, IPI with SETBP1 PMID:25416956; IPI with UniProtKB:A0A0C4DGQ7 PMID:32296183; IPI with SETBP1 PMID:32296183
- LSM11 (LSM11, U7 small nuclear RNA associated): enables, IPI with SNRPB PMID:12975319; IPI with UniProtKB:Q16637 PMID:12975319; IPI with LSM10 PMID:12975319; IPI with ZNF473 PMID:16714279; 1 more
- FBXW8: enables, IPI with SKP1 PMID:15070733; IPI with MYC PMID:17314511; IPI with IRS1 PMID:18498745; IPI with UniProtKB:B1WBR1 PMID:21572988; 6 more
- SLC25A5 (solute carrier family 25 member 5): enables, IPI with SIRT4 PMID:17715127; IPI with PHB2 PMID:19116139; IPI with VDAC1 PMID:19130895; IPI with AK4 PMID:19130895; 6 more
- PDGFB: enables, IPI with PDGFRB PMID:10806482; IPI with PDGFRA PMID:10806482; IPI with PDGFRB PMID:11297552; IPI with ADIPOQ PMID:12070119; 6 more
- PACRGL: enables, IPI with MYOG PMID:25416956; IPI with RCN3 PMID:25416956; IPI with MYF5 PMID:32296183; IPI with MYOG PMID:32296183; 11 more
- RGS16: enables, IPI with ZFP36 PMID:21784977
- RIPK3: enables, IPI with RIPK1 PMID:19524512; IPI with RIPK1 PMID:19524513; IPI with ZBP1 PMID:19590578; IPI with ARHGEF2 PMID:21887730; 18 more
- ANG: enables, IPI with RNH1 PMID:10413501; IPI with ACTN2 PMID:15737636; IPI with FST (occurs in nucleus) PMID:17991437; IPI with PLAUR PMID:24457100; 5 more
- DDX19B: enables, IPI with NUP214 PMID:19208808; IPI with NUP214 PMID:19219046; IPI with TERF1 PMID:21044950; IPI with MIF4GD PMID:23804756; 7 more
- POLH: enables, IPI with UBC PMID:16763556; IPI with UniProtKB:Q6FI35 PMID:16763556; IPI with UBC PMID:17304240; IPI with BRCA2 (occurs in site of double-strand break) PMID:24485656; 1 more
- TBC1D15: enables, IPI with GABARAP PMID:20562859; IPI with GABARAPL2 PMID:20562859; IPI with MAP1LC3B PMID:20562859; IPI with GABARAPL1 PMID:20562859; 10 more
- FITM2: enables, IPI with TSPAN18 PMID:28514442; IPI with UNC50 PMID:32296183; IPI with HTATIP2 PMID:32296183; IPI with TSPAN18 PMID:33961781
- KLF12: enables, IPI with EHMT2 PMID:16189514; IPI with CTBP1 PMID:24722188; IPI with CTBP1 PMID:25416956; IPI with THAP1 PMID:25416956; 13 more
- ADAMTS5: enables, IPI with UniProtKB:P13608 PMID:22406378; IPI with VCAN PMID:25122765; IPI with UCMA PMID:29720262
- TSPAN12: enables, IPI with ADAM10 PMID:19587294; IPI with TFCP2 PMID:25416956; IPI with TMEM218 PMID:32296183; IPI with GPR25 PMID:32296183; 17 more
- DCAF4: enables, IPI with DDB1 PMID:19966799; IPI with DDB1 PMID:28514442; IPI with DDB1 PMID:30945288; IPI with ST7 PMID:30945288; 2 more
- ENO2: enables, IPI with TINF2 PMID:21044950; IPI with ENO1 PMID:28514442; IPI with ENO1 PMID:33961781; IPI with ENO1 PMID:35271311
- ACSS3: enables, IPI with OPTN PMID:32814053
- KLF11: enables, IPI with HTT PMID:17500595; IPI with TXNDC9 PMID:25416956; IPI with APPBP2 PMID:25416956; IPI with NFYC PMID:32296183; 225 more
- PALM2AKAP2: enables, IPI with GRB2 PMID:17474147; IPI with OPTN PMID:32814053; IPI with GRB2 PMID:40205054
- GK: enables, IPI with NR4A1 PMID:21988832; IPI with GK2 PMID:33961781; IPI with GK2 PMID:40205054
- LDB1: enables, IPI with LMX1B PMID:12792813; IPI with LMO4 PMID:15231748; IPI with SSBP2 PMID:16189514; IPI with LMO3 PMID:16189514; 52 more
- PDLIM5: enables, IPI with ID2 PMID:16549780; IPI with COIL PMID:25416956; IPI with KRTAP10-7 PMID:25416956; IPI with ZYX PMID:25416956; 10 more
- HCFC1: enables, IPI with CREB3 PMID:10629049; IPI with POU2F1 PMID:10629049; IPI with GABPA PMID:10675337; IPI with GABPB1 PMID:10675337; 53 more
- SRGAP2: enables, IPI with YWHAZ PMID:15161933; IPI with FASLG PMID:16318909; IPI with HTT PMID:17500595; IPI with FASLG PMID:19807924; 9 more
- NSMCE4A: enables, IPI with NSMCE3 PMID:20864041; IPI with NSMCE3 PMID:21364888; IPI with NSMCE3 PMID:27427983; IPI with NSMCE3 PMID:28514442; 2 more
- GNG2 (G protein subunit gamma 2): enables, IPI with GNB1 PMID:23739333; IPI with GNB1 PMID:25733868; IPI with GNB2 PMID:28219978; IPI with GNB1 PMID:28437792; 4 more
- MDC1: enables, IPI with NBN (occurs in chromatin) PMID:12607005; IPI with H2AX PMID:12607005; IPI with BRCA1 PMID:12607005; IPI with ATM PMID:12607005; 26 more
- NTF3: enables, IPI with UniProtKB:P07174 PMID:18596692; IPI with MEOX2 PMID:25416956; IPI with DYNC1H1 PMID:32814053; IPI with BDNF PMID:33961781; 1 more
- ZC3H13: enables, IPI with SCHIP1 PMID:20195357
- UBC: enables, IPI with MAP3K4 PMID:16256071; IPI with ZFAND5 PMID:16424905; IPI with LEPR PMID:16482222; IPI with POLI PMID:16763556; 120 more
- GJB4: enables, IPI with TMEM218 PMID:32296183; IPI with TMEM11 PMID:32296183; IPI with COMT PMID:32296183; IPI with KLRC1 PMID:32296183; 5 more
- CHRDL2 (chordin like 2): enables, IPI with SLIT1 PMID:32296183; IPI with FAH PMID:32296183; IPI with OTX1 PMID:32296183; IPI with HOXA1 PMID:32296183; 10 more
- TRIM62: enables, IPI with UBE2L6 PMID:32296183; IPI with UBXN7 PMID:32296183; IPI with EPN2 PMID:32296183; IPI with GLRX PMID:32296183; 11 more
- CCDC110: enables, IPI with DEPTOR PMID:25416956
- CATSPERD: enables, IPI with LNX1 PMID:25416956; IPI with HLCS PMID:28514442; IPI with KLK6 PMID:32814053; IPI with BACE2 PMID:32814053; 1 more
- ELANE: enables, IPI with SERPINE1 PMID:12114510; IPI with CD40 PMID:12223522; IPI with PLAUR PMID:14688365; IPI with SERPINA1 PMID:16321984; 6 more
- LILRB1: enables, IPI with HLA-F PMID:11169396; IPI with HLA-G PMID:12853576; IPI with HLA-G PMID:12874224; IPI with HLA-G PMID:16455647; 5 more
- HSF4: enables, IPI with FAM168B PMID:32296183; IPI with HGS PMID:32296183; IPI with PLA2G10 PMID:32296183; IPI with OIP5 PMID:32296183; 26 more
- FRK (fyn related Src family tyrosine kinase): enables, IPI with PTEN PMID:19345329; IPI with BNIP2 PMID:21516116; IPI with SF3B4 PMID:21516116; IPI with BNIP2 PMID:25416956; 4 more
- MRFAP1: enables, IPI with MORF4L1 PMID:11500496; IPI with MORF4L2 PMID:14506250; IPI with HTT PMID:23275563; IPI with SUV39H2 PMID:23455924; 64 more
- TET1: enables, IPI with OGG1 PMID:27251462; IPI with PROSER1 PMID:34667079
- MYL12B (myosin light chain 12B): enables, IPI with MYH11 (occurs in nucleus) PMID:19328794; IPI with ACTB (occurs in nucleus) PMID:19328794; IPI with NSMF PMID:32296183; IPI with UBE3B PMID:33961781; 1 more
- SYN2: enables, IPI with SYN1 PMID:23406870; IPI with SYN3 PMID:33961781; IPI with SYN3 PMID:40205054
- TRNT1: enables, IPI with WFS1 PMID:32814053; IPI with GRN PMID:32814053
- AKT3: enables, IPI with CDC37 PMID:12176997; IPI with CASP3 PMID:17544405; IPI with TRAF6 PMID:19713527; IPI with TTC3 PMID:20059950; 5 more
- TAMALIN (trafficking regulator and scaffold protein tamalin): enables, IPI with ACE2 PMID:34835087; IPI with GRID2IP PMID:36115835; IPI with SDCBP PMID:36115835; IPI with NHERF1 PMID:36115835; 44 more
- SPP1: enables, IPI with ITGB3, ITGA5 PMID:10747989; IPI with CD44 PMID:10747989; IPI with CFH PMID:11162539; IPI with SGTA PMID:16189514; 12 more
- ZNF419: enables, IPI with KRTAP10-7 PMID:25416956; IPI with CYSRT1 PMID:32296183; IPI with OPTN PMID:32814053
- PPM1E: enables, IPI with ARHGEF7 PMID:11864573; IPI with ARHGEF6 PMID:11864573; IPI with PRKAA2 PMID:20801214; IPI with KIFAP3 PMID:24338362
- MRC1: enables, IPI with UniProtKB:P9WK61 PMID:11222859
- EEF1G: enables, IPI with CARS1 PMID:10908348; IPI with EEF1B2 PMID:16169070; IPI with EEF1D (occurs in nucleus) PMID:16169070; IPI with EEF1B2 PMID:16189514; 25 more
- ATXN7L1 (ataxin 7 like 1): enables, IPI with PHF1 PMID:25416956; IPI with KRTAP10-9 PMID:25416956; IPI with KRT31 PMID:25416956; IPI with GSN PMID:32814053; 5 more
- DESI1: enables, IPI with UBQLN4 PMID:29666234; IPI with CTAG2 PMID:32296183; IPI with UBB PMID:32296183; IPI with UBC PMID:32296183; 24 more
- BRK1: enables, IPI with WASF2 PMID:18560548; IPI with UniProtKB:B1Q236, CYFIP1, WASF1, ABI2 PMID:24439377; IPI with DTNBP1 PMID:25416956; IPI with NDEL1 PMID:31413325; 67 more
- KLHL41: enables, IPI with NEB PMID:23414517; IPI with NRAP PMID:23414517; IPI with RCHY1 PMID:25416956; IPI with NEB PMID:30986853; 4 more
- NGFR: enables, IPI with APP PMID:11756426; IPI with UniProtKB:P25233 PMID:14593116; IPI with UniProtKB:Q9CPR8 PMID:14593116; IPI with LINGO1 PMID:14966521; 9 more
- TENT5B: enables, IPI with RHOXF2 PMID:16189514; IPI with ATXN1 PMID:16713569; IPI with DAZAP2 PMID:19060904; IPI with ATXN1 PMID:23275563; 73 more
- ADAM28: enables, IPI with PLAU PMID:32296183
- TMEM47: enables, IPI with FAM209A PMID:32296183; IPI with TMEM179B PMID:32296183; IPI with SUSD3 PMID:32296183; IPI with SPACA1 PMID:32296183; 1 more
- TCF7L2: enables, IPI with CTNNB1 (occurs in nucleus) PMID:11713475; IPI with CTNNB1 (occurs in nucleus) PMID:11713476; IPI with CTNNB1 (occurs in nucleus) PMID:16442529; IPI with CTNNB1 (occurs in nucleus) PMID:16569639; 47 more
- PROK2: enables, IPI with TMBIM1 PMID:32296183
- ERMAP: enables, IPI with EMD PMID:32296183; IPI with LEMD1 PMID:32296183; IPI with KRTAP3-3 PMID:32296183; IPI with TMEM14A PMID:32296183
- PAXX: enables, IPI with XRCC6 PMID:25574025; IPI with XRCC5 PMID:25574025; IPI with XRCC5 PMID:31548606; IPI with OPTN PMID:32814053
- GPRC5A: enables, IPI with EGFR PMID:25311788; IPI with RAMP2 (occurs in plasma membrane) PMID:39083597; IPI with RAMP3 (occurs in plasma membrane) PMID:39083597
- SHPRH: enables, IPI with UBE2N PMID:17108083; IPI with EDARADD PMID:25416956; IPI with BORCS6 PMID:25416956
- AURKC: enables, IPI with BIRC5 (occurs in chromosome, centromeric region) PMID:21988832; IPI with BIRC5 (occurs in chromosome, centromeric region) PMID:27332895; IPI with INCENP (occurs in chromosome, centromeric region) PMID:27332895; IPI with UniProtKB:A2RRN7 PMID:32296183; 4 more
- DPH1: enables, IPI with TFCP2 PMID:25416956
- CD248: enables, IPI with KLF11 PMID:32814053; IPI with MAPK3 PMID:32814053; IPI with BAG6 PMID:32814053; IPI with LSAMP PMID:32814053; 2 more
- PSMD9: enables, IPI with PSMC6 PMID:16189514; IPI with PSMC3 PMID:19490896; IPI with PSMC6 PMID:19490896; IPI with PSMC6 PMID:21516116; 30 more
- HTR3C: enables, IPI with HTR3A PMID:17392525
- TP63: enables, IPI with YAP1 PMID:11278685; IPI with HNRNPAB PMID:12692135; IPI with TP53BP2 PMID:14729977; IPI with PPP1R13B PMID:14729977; 25 more
- MEOX2: enables, IPI with RNF10 PMID:16335786; IPI with GAGE1 PMID:25416956; IPI with UniProtKB:A1L3X4 PMID:25416956; IPI with UniProtKB:A1L4L9 PMID:25416956; 185 more
- NR3C2 (nuclear receptor subfamily 3 group C member 2): enables, IPI with NRIP1 PMID:11518808; IPI with NCOA1 PMID:24907116; IPI with PPARGC1A PMID:24907116; IPI with TESMIN PMID:24907116
- CACNB3: enables, IPI with CACNA1C PMID:18535142; IPI with MEOX1 PMID:32296183; IPI with GEM PMID:32296183; IPI with CTBP2 PMID:32296183; 8 more
- LSP1: enables, IPI with CFTR PMID:35156780
- UNC93B1: enables, IPI with TLR8 (occurs in cytoplasm; occurs in plasma membrane) PMID:22164301; IPI with CSE1L PMID:30833792; IPI with KPNB1 PMID:30833792; IPI with LEUTX PMID:32296183; 25 more
- PCP4 (Purkinje cell protein 4): enables, IPI with TERF2IP PMID:21044950; IPI with CALML6 PMID:32296183
- BPGM: enables, IPI with PGAM2 PMID:28514442; IPI with PGAM2 PMID:32296183; IPI with PGAM2 PMID:33961781
- WDR82: enables, IPI with SETD1A PMID:17998332; IPI with POLR2A PMID:17998332; IPI with POLR2B PMID:17998332; IPI with SETD1B PMID:17998332; 6 more
- ERP44: enables, IPI with LMAN1 PMID:17805346; IPI with ERO1A PMID:29858230; IPI with APP PMID:32814053; IPI with LYN PMID:32814053; 2 more
- NDUFV2 (NADH:ubiquinone oxidoreductase core subunit V2): enables, IPI with HSCB (occurs in intracellular organelle; occurs in mitochondrial matrix) PMID:28380382; IPI with CCNC PMID:32296183; IPI with GOLM1 PMID:32296183; IPI with FAM114A2 PMID:32296183; 80 more
- MAP2K6: enables, IPI with MAPK14 PMID:11035004; IPI with EIF2AK2 PMID:15229216; IPI with MAPK14 PMID:17255949; IPI with LRRK2 (occurs in membrane) PMID:20067578; 4 more
- COMMD4 (COMM domain containing 4): enables, IPI with COMMD1 PMID:15799966; IPI with PDE4DIP (occurs in cytosol) PMID:21569246; IPI with CUL2 PMID:21778237; IPI with CUL3 PMID:21778237; 28 more
- FASTKD3: enables, IPI with MAGEA12 PMID:25416956; IPI with AGTRAP PMID:25416956; IPI with FAM9B PMID:25416956; IPI with FAM9B PMID:31515488
- URB1-DT (URB1 divergent transcript): enables, IPI with PSMA3 PMID:25416956; IPI with FAM9B PMID:25416956; IPI with PNMA1 PMID:25416956
- CXorf51B: enables, IPI with AP2M1 PMID:32296183
- ZNRF4: enables, IPI with CANX PMID:21205830; IPI with UPK2 PMID:32296183; IPI with NT5E PMID:32296183; IPI with TPRX1 PMID:32296183
- TMEM42: enables, IPI with GET1 PMID:32296183; IPI with NEMP1 PMID:32296183; IPI with TLX3 PMID:32296183; IPI with PROP1 PMID:32296183; 44 more
- EID3 (EP300 interacting inhibitor of differentiation 3): enables, IPI with MAGEA1 PMID:21364888; IPI with NSMCE3 PMID:21364888; IPI with SMC5 PMID:28514442; IPI with NSMCE3 PMID:28514442; 4 more
- SGF29: enables, IPI with TADA3 PMID:16189514; IPI with KRT15 PMID:16189514; IPI with UniProtKB:P68431 PMID:21685874; IPI with TADA3 PMID:24981860; 54 more
- GMNC: enables, IPI with CCNE1 PMID:32296183
- MLST8: enables, IPI with MTOR PMID:12408816; IPI with RPTOR PMID:12408816; IPI with MTOR PMID:17461779; IPI with MTOR PMID:20562859; 10 more
- LTC4S: enables, IPI with ALOX5 PMID:19233132; IPI with ALOX5AP PMID:19233132; IPI with FFAR3 PMID:32296183; IPI with GPR42 PMID:32296183; 7 more
- TUBB8: enables, IPI with TAF5L PMID:28514442; IPI with TAF5L PMID:33961781
- EIF1AX: enables, IPI with IPO13 PMID:21139563; IPI with IPO13 PMID:23435562; IPI with EIF3A PMID:23623729; IPI with EIF3C PMID:23623729; 5 more
- SLCO1A2: enables, IPI with GRID2IP PMID:36115835; IPI with MPDZ PMID:36115835; IPI with DLG4 PMID:36115835; IPI with APBA1 PMID:36115835; 18 more
- CTTNBP2NL: enables, IPI with STRN PMID:18782753; IPI with STRN3 PMID:18782753; IPI with STRIP1 PMID:18782753; IPI with STK26 PMID:18782753; 23 more
- TLR3: enables, IPI with PIK3R1 PMID:16858407; IPI with TICAM1 PMID:25736436; IPI with WDFY1 PMID:25736436; IPI with UNC93B1 PMID:33432245
- H1-7: enables, IPI with MBLAC1 PMID:28514442; IPI with UniProtKB:Q6FHY5 PMID:32296183; IPI with UniProtKB:U3KQK0 PMID:32296183; IPI with MBLAC1 PMID:33961781
- PRTG: enables, IPI with WFIKKN2 PMID:32822567; IPI with ICAM5 PMID:32822567
- HSPE1: enables, IPI with SELENOM PMID:32296183; IPI with NTAQ1 PMID:32296183; IPI with MEN1 PMID:9989505
- ARAP3: enables, IPI with SH3KBP1 PMID:15090612; IPI with SH3KBP1 PMID:31980649; IPI with SH3KBP1 PMID:40205054
- TMPRSS15: enables, IPI with PYCARD PMID:24407287
- GP1BB: enables, IPI with VWF PMID:11943773; IPI with GP1BA PMID:18674540; IPI with GP1BA PMID:18789323; IPI with FLNA PMID:4044584
- DCUN1D5: enables, IPI with UBE2M PMID:23201271; IPI with UBE2M, NEDD8 PMID:24192928; IPI with RBX1, CUL1, CUL2, CUL3 PMID:24192928; IPI with LNX1 PMID:25416956; 6 more
- INTS14: enables, IPI with INTS10 (occurs in nucleus) PMID:24981860; IPI with INTS13 (occurs in nucleus) PMID:26496610; IPI with INTS10 (occurs in nucleus) PMID:26496610; IPI with INTS10 (occurs in nucleus) PMID:28514442; 5 more
- IHH: enables, IPI with BOC PMID:20519495
- TBX15 (T-box transcription factor 15): enables, IPI with VENTX PMID:25416956; IPI with ATXN1 PMID:25416956; IPI with POLE2 PMID:25416956; IPI with VENTX PMID:31515488; 9 more
- GATAD2A: enables, IPI with MBD3 PMID:12183469; IPI with MBD2 PMID:12183469; IPI with MBD2 PMID:16415179; IPI with KRT40 PMID:25416956; 13 more
- NDFIP2: enables, IPI with SLC11A2 PMID:18776082; IPI with KCNH2 PMID:26363003; IPI with UQCRH PMID:32296183; IPI with UniProtKB:Q16637 PMID:32814053
- CLPSL2: enables, IPI with UBQLN2 PMID:32296183
- PECAM1: enables, IPI with PTPN11 PMID:10704309; IPI with SRC PMID:10801826; IPI with JUP (occurs in cell junction) PMID:10801826; IPI with PTPN11 (occurs in endothelial cell of umbilical vein) PMID:15985432; 85 more
- PLXNA2: enables, IPI with UniProtKB:P39688 PMID:12372285
- FUT2: enables, IPI with BDNF PMID:32814053; IPI with CALR PMID:32814053; IPI with DLST PMID:32814053; IPI with NEK7 PMID:32814053; 1 more
- MAML1: enables, IPI with NOTCH1 PMID:11101851; IPI with NOTCH2 PMID:11101851; IPI with NOTCH4 PMID:11101851; IPI with NOTCH3 PMID:11101851; 12 more
- TRIM38: enables, IPI with ATXN1 PMID:23275563; IPI with SDCBP PMID:25416956; IPI with HSPA8 PMID:25416956; IPI with RFC5 PMID:25416956; 25 more
- PRR30: enables, IPI with CYSRT1 PMID:32296183; IPI with KRTAP6-2 PMID:32296183; IPI with SPMIP9 PMID:32296183
- SCG5: enables, IPI with UBQLN1 PMID:25416956; IPI with UniProtKB:Q6FHY5 PMID:32296183; IPI with UBQLN2 PMID:32296183; IPI with PCSK2 PMID:7913882
- NUMB: enables, IPI with EGFR PMID:16273093; IPI with PRKCZ PMID:17203073; IPI with TP53 PMID:18172499; IPI with MDM2 PMID:18172499; 8 more
- MRPS27: enables, IPI with NOA1 PMID:19103604; IPI with MRPS18B PMID:22003127; IPI with MRPS15 PMID:22841715; IPI with NECAB2 PMID:25416956; 9 more
- GPR143: enables, IPI with ARRB2 PMID:16524428; IPI with ARRB1 PMID:16524428; IPI with MLANA PMID:19717472; IPI with TYR (occurs in perinuclear region of cytoplasm) PMID:27720922; 3 more
- RSKR: enables, IPI with TLX3 PMID:32296183; IPI with VENTX PMID:32296183; IPI with SUOX PMID:32296183; IPI with VAC14 PMID:32296183; 2 more
- MED9: enables, IPI with MED21 (occurs in nucleus; occurs in mediator complex) PMID:14638676; IPI with MED4 (occurs in nucleus; occurs in mediator complex) PMID:14638676; IPI with MED21 (occurs in nucleus; occurs in mediator complex) PMID:15175163; IPI with MED4 (occurs in nucleus; occurs in mediator complex) PMID:15175163; 11 more
- FAM120B: enables, IPI with TRAF2 PMID:16189514; IPI with TRAF2 PMID:32296183
- PEX12: enables, IPI with PEX10 PMID:10562279; IPI with PEX5 PMID:10562279; IPI with PEX19 PMID:10704444; IPI with PEX10 PMID:10837480; 34 more
- S1PR4: enables, IPI with GEMIN4 PMID:32296183; IPI with RAMP2 (occurs in plasma membrane) PMID:39083597; IPI with RAMP3 (occurs in plasma membrane) PMID:39083597
- RPN2: enables, IPI with UniProtKB:P19712-PRO_0000038050 PMID:24965446; IPI with ARMC5 PMID:28169274; IPI with DDI2 PMID:29290612; IPI with POMK PMID:32707033
- FRS2: enables, IPI with FGFR1 PMID:21765395; IPI with PTPN11 PMID:29997244; IPI with FGFR1 PMID:35384245; IPI with PTPN11 PMID:9632781; 1 more
- FBXO3: enables, IPI with CUL1 PMID:21145461; IPI with SKP1 PMID:21516116; IPI with UniProtKB:P04608 PMID:22190034; IPI with SKP1 PMID:22632967; 7 more
- BANF2: enables, IPI with CRX PMID:32296183; IPI with BANF1 PMID:32296183; IPI with CRYBA1 PMID:32296183; IPI with TCF4 PMID:32296183; 12 more
- ZNF569: enables, IPI with KRT31 PMID:25416956; IPI with KRT40 PMID:25416956; IPI with TH PMID:32296183; IPI with KRT31 PMID:32296183
- SMNDC1: enables, IPI with KPNB1 PMID:15494309; IPI with SF3A2 PMID:17332742; IPI with SNRPD3 PMID:22101937; IPI with PRPF3 PMID:22365833; 2 more
- KPNB1: enables, IPI with KPNA2 PMID:10353244; IPI with KPNA3 PMID:10523667; IPI with KPNA4 PMID:10523667; IPI with KPNA6 PMID:10523667; 55 more
- CYB561D1: enables, IPI with GAD2 PMID:32296183; IPI with AQP6 PMID:32296183; IPI with TMED8 PMID:32296183; IPI with CFTR PMID:35156780
- TMEM187: enables, IPI with LEUTX PMID:32296183; IPI with PGRMC2 PMID:32296183; IPI with CD79A PMID:32296183; IPI with MUC1 PMID:32296183; 10 more
- CXADR: enables, IPI with TJP1 PMID:11734628; IPI with NPHS2 PMID:17675666; IPI with JAML PMID:21982860; IPI with MAL PMID:32296183; 3 more
- CDC14A: enables, IPI with UXT PMID:16221885; IPI with ATPAF2 PMID:32296183; IPI with C14orf119 PMID:32296183
- VPS50: enables, IPI with VPS53 PMID:25799061; IPI with VPS52 PMID:25799061; IPI with VPS51 PMID:25799061; IPI with VPS52 PMID:26496610; 6 more
- HRH2: enables, IPI with RAMP2 (occurs in plasma membrane) PMID:39083597; IPI with RAMP3 (occurs in plasma membrane) PMID:39083597
- NDUFC2 (NADH:ubiquinone oxidoreductase subunit C2): enables, IPI with COA1 PMID:32320651; IPI with TMEM242 PMID:33753518
- ACHE: enables, IPI with CUTA PMID:10800960; IPI with COLQ PMID:15526038; IPI with ENO1 PMID:18194455; IPI with RACK1 PMID:18194455
- MORN2: enables, IPI with GORASP2 PMID:25416956
- INO80C: enables, IPI with ACTR5 PMID:26496610; IPI with TGFBR2 PMID:32814053; IPI with SERPINH1 PMID:32814053; IPI with ACTR5 PMID:33961781; 1 more
- HAO2: enables, IPI with SEC14L4 PMID:32296183
- GTF2A1L: enables, IPI with GAB1 PMID:25416956
- STIM2 (stromal interaction molecule 2): enables, IPI with STIM1 PMID:11463338; IPI with ORAI1 PMID:17905723; IPI with STIM1 PMID:28514442; IPI with STIM1 PMID:33961781; 1 more
- PDE1B: enables, IPI with POT1 PMID:21044950
- GRM1: enables, IPI with KPNA1 PMID:19084525; IPI with RAMP1 (occurs in plasma membrane) PMID:39083597; IPI with RAMP2 (occurs in plasma membrane) PMID:39083597
- ZHX1-C8orf76: enables, IPI with UniProtKB:A0A6Q8PF08 PMID:32814053; IPI with GIPC1 PMID:32814053; IPI with F13A1 PMID:32814053; IPI with CRYAA PMID:32814053; 13 more
- TMEM143 (transmembrane protein 143): enables, IPI with TMEM120B PMID:32296183; IPI with SFT2D2 PMID:32296183; IPI with ABHD16A PMID:32296183; IPI with AQP6 PMID:32296183; 10 more
- YAP1: enables, IPI with TP53BP2 PMID:11278422; IPI with TP73 PMID:11278685; IPI with TP63 PMID:11278685; IPI with YWHAZ (occurs in cytosol) PMID:15161933; 161 more
- FAT4: enables, IPI with TNKS2 PMID:22153077
- CHMP1A (charged multivesicular body protein 1A): enables, IPI with VPS4A PMID:11559748; IPI with UniProtKB:P19740 PMID:12445808; IPI with VPS4B PMID:14505570; IPI with CHMP1B PMID:14505570; 36 more
- MRGPRE: enables, IPI with RAMP1 (occurs in plasma membrane) PMID:39083597; IPI with RAMP2 (occurs in plasma membrane) PMID:39083597; IPI with RAMP3 (occurs in plasma membrane) PMID:39083597
- FAM228A: enables, IPI with IFNA21 PMID:28514442; IPI with HSF2BP PMID:32296183; IPI with COX5B PMID:32296183; IPI with GYS1 PMID:32296183; 16 more
- MPP2: enables, IPI with SRC PMID:19665017; IPI with LIN7A PMID:25416956; IPI with LIN7A PMID:31515488; IPI with LIN7A PMID:32296183; 7 more
- CACNA1S: enables, IPI with TNKS2 PMID:12080061; IPI with TNKS2 PMID:22153077; IPI with NHERF4 PMID:25416956; IPI with CYSRT1 PMID:32296183; 3 more
- MDFI: enables, IPI with ZNF646 PMID:16189514; IPI with ZBTB24 PMID:16189514; IPI with CBFA2T2 PMID:16189514; IPI with LRCH4 PMID:16189514; 514 more
- ARHGAP31: enables, IPI with TLN1 PMID:32203420; IPI with TLN1 PMID:35044719
- RPTOR: enables, IPI with MTOR PMID:12150925; IPI with RPS6KB1 PMID:12150926; IPI with MTOR PMID:12150926; IPI with UniProtKB:P67999 PMID:12150926; 55 more
- TAF1D: enables, IPI with POLB (occurs in nucleus) PMID:15520167; IPI with CEP70 PMID:21900206; IPI with CEP70 PMID:25416956; IPI with NHLH2 PMID:32296183
- TESMIN: enables, IPI with NR3C2 PMID:24907116; IPI with NRF1 PMID:32296183; IPI with FNDC3B PMID:32296183
- YAE1: enables, IPI with LTO1 PMID:32296183; IPI with EXOC7 PMID:32296183
- AREG: enables, IPI with S100A4 PMID:19740107; IPI with S100A4 PMID:30083275; IPI with CYSRT1 PMID:32296183; IPI with KRTAP10-8 PMID:32296183
- USP5: enables, IPI with TADA3 PMID:16189514; IPI with RAD23B PMID:16712842; IPI with DAZAP2 PMID:25416956; IPI with TMEM239 PMID:25416956; 6 more
- HNF4A: enables, IPI with SREBF2 PMID:12855700; IPI with PROX1 PMID:16488887; IPI with CITED2 PMID:17932483; IPI with NR3C1 (occurs in nucleus) PMID:17978169; 17 more
- U2AF1: enables, IPI with U2AF2 PMID:11551507; IPI with CIRSR PMID:15652350; IPI with U2AF2 PMID:16189514; IPI with HINFP PMID:17577209; 53 more
- LNPK: enables, IPI with PLIN3 PMID:32296183; IPI with YIF1A PMID:32296183; IPI with ANXA1 PMID:32296183; IPI with SYP PMID:32296183; 5 more
- MKI67: enables, IPI with KIF15 PMID:10878014; IPI with NIFK PMID:11342549; IPI with NIFK (occurs in nucleus) PMID:16244663; IPI with HINFP PMID:17577209; 1 more
